Organism: Rattus norvegicus
Source: Gene Ontology annotations
Aspect: biological process
Evidence codes: IEA electronic annotation; ISO sequence orthology

Genes annotated directly (1):
- Itch (itchy E3 ubiquitin protein ligase): involved in, IEA; ISO

Further genes annotated to more specific terms (11):
Dnajb2 Fam170a Nop53 Otud4 Park7 Tank Tnip1 Trim21 Ubxn1 Vcp Zc3h12a

GO term: regulation of protein deubiquitination
Any process that modulates the frequency, rate or extent of protein deubiquitination. Protein deubiquitination is the removal of one or more ubiquitin groups from a protein.
Identifier: GO:0090085
Parent terms: is a regulation of protein modification by small protein conjugation or removal
Regulates: regulates protein deubiquitination
Child terms with annotated genes: negative regulation of protein deubiquitination (4); positive regulation of protein deubiquitination (6); regulation of protein K63-linked deubiquitination (2); regulation of protein K48-linked deubiquitination (3)
